Organism: Bos taurus
Source: Gene Ontology annotations
Aspect: biological process
Evidence codes: ISS sequence or structural similarity

Genes annotated directly (1):
- TIMP1 (TIMP metallopeptidase inhibitor 1): involved in, ISS

Further genes annotated to more specific terms (25):
- ADIPOQ (adiponectin, C1Q and collagen domain containing)
- AIDA (axin interactor, dorsalization associated)
- AKAP5 (A-kinase anchoring protein 5)
- ARFGEF1 (ADP ribosylation factor guanine nucleotide exchange factor 1)
- ARL2 (ADP ribosylation factor like GTPase 2)
- ATP5IF1 (ATP synthase inhibitory factor subunit 1)
- BANF1 (barrier to autointegration nuclear assembly factor 1)
- CHP1 (calcineurin like EF-hand protein 1)
- DNAJA1 (DnaJ heat shock protein family (Hsp40) member A1)
- FABP4 (fatty acid binding protein 4, adipocyte)
- FETUB (fetuin B)
- GNAT1 (G protein subunit alpha transducin 1)
- GSKIP (GSK3B interacting protein)
- ITGB1BP1 (integrin subunit beta 1 binding protein 1)
- MAD2L2 (mitotic arrest deficient 2 like 2)
- MT3 (metallothionein 3)
- PLIN5 (perilipin 5)
- PPIA (peptidylprolyl isomerase A)
- SH3BP4 (SH3 domain binding protein 4)
- SOCS4 (suppressor of cytokine signaling 4)
- SOCS5 (suppressor of cytokine signaling 5)
- STK38 (serine/threonine kinase 38)
- URI1 (URI1 prefoldin like chaperone)
- ZFP36 (ZFP36 ring finger protein)
- ZGPAT (zinc finger CCCH-type and G-patch domain containing)

GO term: negative regulation of catalytic activity
Any process that stops or reduces the activity of an enzyme.
Identifier: GO:0043086
Synonyms: down regulation of enzyme activity; down-regulation of enzyme activity; down-regulation of metalloenzyme activity; downregulation of enzyme activity; negative regulation of enzyme activity
Parent terms: is a negative regulation of molecular function; is a regulation of catalytic activity
Child terms with annotated genes: negative regulation of adenylate cyclase activity (1); negative regulation of protein ADP-ribosylation (1); negative regulation of kinase activity (12); negative regulation of hydrolase activity (10); negative regulation of oxidoreductase activity (1); negative regulation of ubiquitin-protein transferase activity (1); negative regulation of polynucleotide adenylyltransferase activity (1)
